Organism: Homo sapiens
Source: GenCC gene-disease validity submissions

Genes (5):
- ZEB1 (zinc finger E-box binding homeobox 1): supportive (autosomal dominant, Orphanet) PMID:23807282 PMID:25441224
- OVOL2 (ovo like zinc finger 2): supportive (autosomal dominant, Orphanet) PMID:26749309
- VSX1 (visual system homeobox 1): supportive (autosomal dominant, Orphanet) PMID:11978762
- GRHL2 (grainyhead like transcription factor 2): supportive (autosomal dominant, Orphanet) PMID:29499165; strong (autosomal dominant, G2P) PMID:29499165
- COL8A2 (collagen type VIII alpha 2 chain): supportive (autosomal dominant, Orphanet) PMID:11689488

Disease: posterior polymorphous corneal dystrophy
Identifier: MONDO:0020364
